Phenotype: abnormal lacrimal gland physiology
Species: Mus musculus
Database: Mouse Genome Informatics, Mammalian Phenotype annotations of single-gene genotypes
Description: any functional anomaly of the glands that secrete tears
Identifier: MP:0001348
Parent terms: is a abnormal lacrimal apparatus physiology; is a abnormal exocrine gland physiology
Child terms with annotated genes: lacrimal gland inflammation (17); increased lacrimal gland apoptosis (2)

Genes whose perturbation gives this phenotype (6):
- Fam20c (FAM20C, golgi associated secretory pathway kinase): Fam20c<tm1Lex>/Fam20c<tm1Lex> PMID:22732358
- Cdo1 (cysteine dioxygenase 1, cytosolic): Cdo1<tm1.1Mhst>/Cdo1<tm1.1Mhst> PMID:21693692
- Foxc1 (forkhead box C1): Foxc1<tm1Blh>/Foxc1<tm1Blh> PMID:16470615
- Nrtn (neurturin): Nrtn<tm1Jmi>/Nrtn<tm1Jmi> PMID:10069332
- Mc5r (melanocortin 5 receptor): Mc5r<tm1Cone>/Mc5r<tm1Cone> PMID:9413988
- Thbs1 (thrombospondin 1): Thbs1<tm1Hyn>/Thbs1<tm1Hyn> PMID:19700744

Further genes annotated to more specific terms (16):
Cyp19a1 Aire Il2 Il2ra Il4 Ccr7 Xcl1 Id3 Ccnt1 Trex1 Tgfb1 Ccl21a Fas Traf3ip2 Nfkbiz Map3k14
